Pallister-Hall syndrome
Xenopus laevis, Alliance of Genome Resources disease annotations

A syndrome that is characterized by hypothalamic hamartoma, pituitary dysfunction, central polydactyly, and visceral malformations and has material basis in autosomal dominant heterozygous mutation in the GLI3 gene on chromosome 7p14.

Identifier: DOID:9248
Synonyms: CAVE complex; Cerebroacrovisceral Early Lethality Complex; Hypothalamic Hamartoblastoma, Hypopituitarism, Imperforate Anus, and Postaxial Polydactyly; Hypothalamic Hamartoblastoma Syndrome; hypothalamic hamartoblastoma syndromes; PHS
Parent terms: is a autosomal dominant disease; is a polydactyly; is a syndrome; is a hamartoma; is a hypothalamic neoplasm; is a Multiple Abnormalities
Child terms with annotated genes: Culler-Jones syndrome (2)
Evidence codes: IEA electronic annotation

Associated genes (2):
- gli3.L (GLI family zinc finger 3 L homeolog): implicated via orthology, IEA based on GLI3 (Hsa)
- gli3.S (GLI family zinc finger 3 S homeolog): implicated via orthology, IEA based on GLI3 (Hsa)

Further genes annotated to more specific terms (2):
gli2.S, gli2.L
